Organism: Mus musculus (genes given as human orthologs)
Source: Harmonizome dataset MPO Gene-Phenotype Associations
Set type: phenotype
Association: gene-phenotype associations from phenotyping studies of knockout mice
Measurement: association by various assays depending on phenotype

Genes (7):
CSF2 MUS81 KLF15 PTGIS FBN1 PEPD COL1A1

Gene list: abnormal aorta tunica adventitia morphology
any structural anomaly of the outermost layer of the aorta wall, containing connective tissue and collagen and elastic fibers (Mammalian Phenotype Ontology, MP_0009871)
Link: http://www.informatics.jax.org/searches/Phat.cgi?id=MP:0009871
